Organism: Homo sapiens
Source: Harmonizome dataset GWASdb SNP-Disease Associations
Set type: disease
Association: gene-disease associations by manual GWAS curation
Measurement: genetic association by data aggregation from genome-wide association and other genetic association studies

Genes (1040):
UGT1A10, FADS1, UGT1A3, GCKR, UGT1A7, UGT1A6, UGT1A8, LDLR, CETP, MROH2A, CELSR2, APOC1, APOB, UGT1A1, ICAM1, ABCA1, TBL2, GC, LIPC, LOC157273, ZPR1, ICAM5, DOCK7, SUGP1, HMGCR,
ABCG8, GALNT2, HNF4A, APOE, LPL, PSKH1, ABO, FUT2, UGT1A4, HECTD4, S1PR2, APOA5, MYRF, MRPL4, HPR, PLTP, PCSK9, MUC1, PNPLA3, TTC39B, SIK3, NECTIN2, ICAM3, POLR1HASP, DSCAML1,
F2, NADSYN1, G6PC2, TOMM40, TRPS1, PDE4A, NCAN, SLC22A1, USP40, SH2B3, DOCK6, NUTF2, ZNF664, SLC39A8, HLA-DRA, BAZ1B, CYP2R1, SELENBP1, BUD13, CMIP, PCIF1, DGKD, APOC4, FFAR4, SLCO1B3,
AFF1, MARCHF8, RAVER1, PABPC4, UBE2L3, SMARCA4, ADAMTS3, KCTD10, FADS2, FTO, STARD3, TOP1, ATXN2, SHROOM3, NR1H3, HNF1A, DCHS2, CERT1, DNAH11, RELA, CDC37, GPAM, LPA, PRMT7, CSMD1,
ZNF101, NALCN, MS4A3, SLIT3, NPC1L1, ANK2, NTAN1, HERPUD1, ST3GAL4, MMAB, TRPM6, SLC9A9, ARL15, TMEM258, SAMM50, PLA2R1, RYR3, MLXIPL, SBF2, RAB3GAP1, PRKN, FPR3, GMIP, TRPM3, FUT6,
MTARC1, DOCK1, MECOM, SCARB1, PDE4D, SLCO1B1, ABCA8, NUP93, PARVB, HFE, AKR1C4, DOK7, APOA1, CFAP45, PDE10A, TCF7L2, JMJD1C, ANKRD31, ABCB11, FAM13A, PBX4, MACO1, DAGLB, GLIS3, CPT1A,
SNX13, RBM5, SPTY2D1, POU2F3, SLC22A2, NFATC3, PTPRD, RBMS3, KIF26B, PGS1, ABCG5, FRMD5, CAPN3, DPEP2, TSHZ2, PINX1, ACOXL, SHLD1, RYR2, NR1I3, TP63, LRRC4C, LPAL2, MACROD2, PLXNA4,
CAMK2B, STAB1, ANKDD1B, MIR31HG, CYP4F2, CTCF, COL27A1, PACRG, MADD, EDC4, FRK, RBFOX1, SAG, HAVCR1, BCAM, MSRA, CHLSN, NELL1, RBFOX3, KIRREL3, ATG16L1, SCN3B, PTPN11, MAGI2, LCP1,
ASZ1, SLIT2, INSR, CACNA2D1, TPRG1, FAN1, HPCAL1, VLDLR, IGF1R, CDH13, CLYBL, PLEC, CPS1, CNTN4, GPN1, TYW1B, TMEM132D, STAG1, CCSER1, NPAS3, FBXL17, BTNL2, CTNNA2, TRIOBP, ERBB4,
MKLN1, GARRE1, WIPI1, PLG, TYK2, ZHX2, SPATA31H1, CSNK1G3, PHC1, FAM117B, RAF1, ARID1B, GRHL1, KCNQ1, PTPRN2, NTM, ANGPTL8, PEPD, SLC22A3, POLK, SETD2, COBLL1, DLGAP1, FRMD6, ZNF512,
DNAJC13, SEMA5A, CBLIF, SELE, HHAT, ANKS1B, OR4X1, ASAP3, DAB1, ENPEP, C1orf220, LCT, COL19A1, R3HDM1, SBNO1, GPM6A, MCM6, ZNF568, TKTL1, EGFR, SYNPR, EFCAB13, GSK3B, SNX17, PPARA,
PHLDB1, APOC3, ORMDL1, SIDT2, NRG3, PAFAH1B2, PTPRJ, SLC35D4, PDXDC1, MET, CMTM6, ANGPTL4, EVI5, METTL25B, PLA2G15, PTPRT, GRIN3A, SLCO1A2, REEP3, SLC12A3, PLA2G6, PCNX3, DPEP3, XKR6, NLRC5,
PXK, PPP4R3B, LOC100507053, TOM1, ATG7, SYT17, EPCIP-AS1, TMEM187, EXOSC2, TFAP2B, SLC67A1, UGT1A5, GFOD2, THOC5, COL13A1, PIGH, EPHA6, LUZP2, PAMR1, MSL3B, TIMD4, RBKS, TDRP, PLA2G4A, GABBR2,
USH2A, JAKMIP1, FDFT1, KCNQ5, SPARC, CRACR2A, FARS2, EHBP1L1, MATN2, BTBD1, MRPS17, LOC100130357, B4GALT4, CCN4, NALF1, ELOVL2, ATP13A5, GATAD2A, WDR81, HJURP, TEK, ZFPM2, SLC12A4, PVT1, IRAK3,
RSPH1, GTF3C2, SPMIP4, FRMD3, LINC01588, ZNRF3, GRIK2, MUC22, SETBP1, SLC38A8, ERCC4, ALDH2, TLCD4-RWDD3, FARP1, TBC1D7, BCL7B, SYNE2, HRH4, LOC643542, MED13L, VPS35L, F13A1, COL24A1, CEACAM22P, EGFEM1P,
BMPR2, RAB3IL1, GNG4, CCDC88A, ZNF236, MYO1H, LOC643339, RNF150, TICRR, RASGEF1B, ITPR2, F3, TGFB3, MBNL1, CARD8, CASC15, MAGI1, ST8SIA1, EMSY, SHISA9, TLE2, DHX33, CD96, LIMCH1, FMNL2,
MAP3K4, RAP1GDS1, RNF43, FHOD3, APOC2, THBS1, ASH2L, YIPF1, LYPD6B, PTN, FLJ46010, MAP7, SLC12A8, CNTN1, CYP2B7P, AASS, PKMYT1, OAS3, RNFT1, CADM1, ADARB2, TSPAN5, SH3RF1, PID1, BMAL1,
CNTNAP5, DDB2, DTWD2, SPPL3, TMEM131L, SEL1L3, DCLK1, PHYHIP, KLHL1, GIT2, NTRK3, SMG6, DNM3, SGSM2, MX2, PRR11, ANOS1, CPVL, CFAP299, PSPH, OSBPL3, ARHGEF7, ELMO1, KMT2C, LRRC3B,
CD38, FBN2, PDSS2, FAH, AGPAT4, BHLHE22, PREX1, IFT43, CRTAC1, SLC46A3, FAM135B, PRDM16, RSPO3, PKHD1, TMOD1, ZNF257, LOC338667, FBLN5, PEBP4, EXOC6B, FRMPD1, TSPAN13, ADAM12, ADGRL3, ADRA1A,
GLCE, ST3GAL1, CNTN6, NAV2, SCGN, KRCC1, FRMD4A, LVRN, ADD2, SLC8A3, ANO3, LOC343052, CCDC6, GRIK4, PLPPR1, ERI3, CPLX2, CYP2U1, SGCZ, QSOX1, BAALC, LTBP1, KPTN, ANGPT4, TRAPPC8,
SPATA17, SV2B, JPH3, FEZ2, SENP6, CLN8, SCN9A, KCTD16, STK10, HCG27, XXYLT1, MYO6, RGS7, PTPRM, TTC32, LOC100506403, MVK, PCSK7, HECW1, MEGF11, MICB, CEP120, GCK, NEGR1, FLVCR2,
PDE3A, MICAL3, GRM1, CPO, RHOBTB2, GUCY1B2, CCP110, DHRS1, SLC39A1, ANKS1A, TMEM120B, PRKCA, LPAR1, KCNIP4, SLC24A2, TMEM92, LOC285423, PKIB, SLC17A1, ALDH1L1-AS2, THSD4, ZNF626, CENPC, KLF7, KCNK2,
NRXN3, TNS3, PTK2B, PCP4, TPCN2, SCUBE1, FHIT, LPP, INVS, INPP5F, SBNO2, DIP2C, PRICKLE2, LOC392232, TRDN, DTNA, SERAC1, CCDC141, CAD, LRRC71, TMEM106B, STK32B, CLCN3, IL1RAP, MARCO,
ADAM23, GCSAML, AIRE, MYOM1, CNTN5, SLC44A3, ANGPT2, YIPF5, FOXN3, LHPP, IRF6, CHI3L2, AVEN, WDFY4, NINL, VAT1L, DUOX1, GATAD2B, CSMD2, PSD3, MIR100HG, N4BP2, OR51E1, CRIM1, TFPT,
HAND2-AS1, KDSR, ADGRG5, YPEL2, ACVRL1, VPS72, AUNIP, POU1F1, VIT, PTK7, RBM47, ANO7, LAMA1, HS3ST4, NOX4, CLEC3B, SLC37A1, KCNJ4, GABRG2, PALM2AKAP2, ZNF57, SLCO1C1, TEKT5, LARGE1, PRKCE,
EFCAB6, THSD7B, IQCN, CTNND2, FAM163A, PTPN2, POMC, CRX, ISM1, RNF152, SCNN1A, LMBR1, NKAIN2, MTSS1, CUBN, CDHR1, ITGA11, CERS6, ZNF717, KIAA1671, LRFN5, OTOF, DLGAP2, NRXN1, DMXL2,
ALCAM, TMEM14A, DAXX, DLG2, CEP128, TNFRSF10B, CXXC5, PCSK2, ATP2B2, ZNF599, RPA3, GRID1, HLA-DQB1, NHERF2, TAPBP, WDR72, MYO16, ATXN1, CCDC190, SV2C, ZNF385D, IGF2R, SEMA7A, SEZ6L, MTFR1L,
RPS18, FBLN1, ID4, TEX10, LGI2, DDX6, ITPRIP, SMR3A, ETS1, IKZF3, ASTN2, IGFBP4, SOBP, RTN4, UTP25, ACR, PLEKHA7, RMDN2, CDON, LINC03122, DNAH2, TTC28, OPCML, ECT2L, LDLRAD4,
AGPAT1, MYO1D, CUX2, PAX5, MS4A6A, SAV1, PABPC1L, ADCY4, KCNK13, HMGXB4, TRIM61, CCDC47, SYNE3, POLR2A, LOXL2, PI4KB, PLB1, NOTCH4, SYTL2, RAB3C, SPNS2, SOX5, MLIP, POU6F2, NOVA2,
SRGAP1, NAV3, CHD9, SPSB1, CLCNKA, RASGRF2, PFKP, CDKAL1, CA12, ZC2HC1B, EXOC6, SRGAP3, CD22, PLXDC2, OXTR, PCYOX1, PCDH9, EI24, ASIC2, NME8, SGMS2, CELSR1, FLT1, TENM2, FGF14,
SYBU, GALNTL6, ANKRD60, SLC14A2, ALDH7A1, MFHAS1, PLCB4, PHF21B, FBXL21P, SORCS3, NFIB, KDM4C, C3, IRAG2, RORA, SERPINC1, TTC9, CARMN, BORCS5, IMMP2L, RASGRP4, TMPRSS15, RUNX1, PRPF31, EPHA8,
CHODL, ZDHHC19, ALK, CHKA, ETFA, ZRANB3, GINS1, LSAMP, STOX1, PAK5, GCNT2, WTIP, HAO1, AARS2, MOXD1, ERP44, FAM107B, RUNX2, TCF12, SEPTIN9, XRCC4, LYRM4, AGBL1, ADAM29, SEC24D,
ARHGAP25, ARHGAP10, MYO7A, ZSCAN16, SYN3, ATXN10, CAND1, SCN5A, SASH1, COL23A1, CADPS2, TRIM42, SLC44A4, MIER2, USP13, JARID2, NOS1AP, GOLGA5, TMC5, ASXL3, PCDH15, ZFC3H1, PRG2, LAMC1, PLEKHG1,
CCDC28A, LRIG1, HTT, EHMT2, HCG18, SHISA6, RCSD1, LOC729950, RHOBTB1, ANKRD40CL, KAZN, PLXNC1, FAM3B, SOAT2, UBTD2, CSRP3, CSMD3, TRIB1, KIAA1217, CPNE4, SDK1, CRYL1, CACNA2D3, RIN2, PLCB1,
ZBTB37, ASPA, HDAC4, EYA4, ADGRL2, LRP2, CDH11, ZNF212, PDGFC, SLC45A1, LOC100132891, DSCAM, MTHFD1L, SCAPER, CELF2, LINC00511, ZNF282, CCR6, POLR2B, SYVN1, CGNL1, C4orf50, USP48, PTPN9, WWOX,
DRC1, CNGB1, FLRT3, CHST11, CER1, DIAPH3, ARHGAP42, TCTN2, WHR1, ROR2, SH2D3C, SLC7A8, BANF2, PIEZO2, PFKFB3, TTPAL, SKIC2, ADAMTSL4, EFNA1, UST, ROBO1, KLRC1, NUSAP1, MCF2L, DZANK1,
LRP1B, PRKCB, ESR1, NCLN, PALLD, RAB31, ELOVL6, SDC2, PIP5K1A, GP6, HIVEP1, FYB1, CD48, EPHA5, KIF1B, MAP3K7, ARID5B, RPS6KA2, TJP2, LAMC2, C7orf33, TIAM1, MYO5C, TMEM132B, FLJ45831,
HOPX, INPP4B, PRKDC, THTPA, GALNT14, GALNT13, PIK3R5, LINC00536, LOC100506207, BCAT1, ZSCAN23, LRRC2, KCNJ6, COL4A1, ELAVL2, CFTR, ACER2, FUT8, ARHGEF3, SORCS1, SEMA5B, IGSF21, ENDOD1, GLRA3, IFITM10,
TLCD4, KLF6, NRG1, EPHA3, NCAM1, MYOM3, EYS, COL4A3, GALNT15, TMEM163, SLC15A2, IQGAP1, GPR139, KLF12, IPO8, SMYD2, INTS9, MYH14, IL1RAPL2, GRID2, AGMO, LINC00550, EED, ATL1, CDH4,
ACSS1, FLJ39080, GUCY1A2, TECRL, IQCJ, ROBO2, EHMT1, NCR3LG1, PCYT1A, SCFD2, TASOR, WARS2, SUSD6, KCNMA1, VTA1, NUP35, RNF10, ADH7, PLD5, CA10, SHROOM2, RHBDD2, GATC, DFFB, SLC39A7,
PKNOX2, BFSP1, TSPYL1, FSD1L, SH3BP4, CC2D2A, CABLES1, ATXN7L1, PLAGL1, FBXO32, ARHGAP28, ATF2, LARS2, DMD, PHEX, KLHL29, RBMS1, UBE3B, ST8SIA6, MDGA2, SLC38A12, NIN, CNTN3, PTPRG, CHRDL1,
RPS6KA1, REPS1, ADGRD1, TBX5, DNM2, PRKAR2B, CD300E, CST7, AWAT2, CFAP91, LCAT, ZBTB20, TMEM86B, CDH9, CAMK1D

Gene set: inherited metabolic disorder
A disease of metabolism that has _material_basis_in enzyme deficiency or accumulation of enzymes or toxins which interfere with normal function due to inhertied enzyme abnormality. (Human Disease Ontology, DOID_655)
Link: http://jjwanglab.org/gwasdb/gwasdb2/gwasdb2/go_trait/DOID:655
